negative regulation of signaling receptor activity
Homo sapiens, miEAA, miRPathDB GO Biological process mature

microRNAs (23):
- hsa-miR-431-3p
- hsa-miR-1225-5p
- hsa-miR-6839-5p
- hsa-miR-1468-5p
- hsa-miR-6866-3p
- hsa-miR-1229-5p
- hsa-miR-370-5p
- hsa-miR-6841-5p
- hsa-miR-29a-3p
- hsa-miR-635
- hsa-miR-619-3p
- hsa-miR-188-5p
- hsa-miR-214-3p
- hsa-miR-6774-5p
- hsa-miR-4539
- hsa-miR-378j
- hsa-miR-1266-3p
- hsa-miR-5688
- hsa-miR-376c-3p
- hsa-miR-6755-5p
- hsa-miR-495-3p
- hsa-miR-26b-3p
- hsa-miR-10b-5p
